# negative regulation of hippo signaling (GO:0035331)

Organism: Drosophila melanogaster
Source: FlyEnrichr library GO Biological Process GeneRIF
Set type: genes linked to the term through PubMed papers that mention both

Genes (17):
- Myc (Myc)
- sav (salvador)
- slmb (supernumerary limbs)
- ft (fat)
- BEAF-32 (Boundary element-associated factor of 32kD)
- Smurf (SMAD specific E3 ubiquitin protein ligase)
- wg (wingless)
- Sik2 (Salt-inducible kinase 2)
- yki (yorkie)
- lnr (lingerer on 2L)
- ds (dachsous)
- Sik3 (Salt-inducible kinase 3)
- wts (warts)
- E2f1 (E2F transcription factor 1)
- sd (scalloped)
- CYLD (Cylindromatosis)
- hpo (hippo)
